Gene list: widely spaced teeth
Species: Homo sapiens
Database: Harmonizome dataset HPO Gene-Disease Associations
Description: Increased spaces (diastemata) between most of the teeth in the same dental arch. (Human Phenotype Ontology, HP_0000687)
Link: http://compbio.charite.de/hpoweb/showterm?id=HP:0000687
Set type: phenotype
Association: gene-phenotype associations by mapping disease genes to disease phenotypes
Measurement: association by data aggregation

Genes (27):
- ACVR1 (activin A receptor type 1)
- CDH3 (cadherin 3)
- CDKL5 (cyclin dependent kinase like 5)
- CHST3 (carbohydrate sulfotransferase 3)
- DLX3 (distal-less homeobox 3)
- FGF3 (fibroblast growth factor 3)
- GALNS (galactosamine (N-acetyl)-6-sulfatase)
- GLB1 (galactosidase beta 1)
- HDAC8 (histone deacetylase 8)
- IDS (iduronate 2-sulfatase)
- IFT122 (intraflagellar transport 122)
- IFT43 (intraflagellar transport 43)
- KANSL1 (KAT8 regulatory NSL complex subunit 1)
- MAN2B1 (mannosidase alpha class 2B member 1)
- MBD5 (methyl-CpG binding domain protein 5)
- MECP2 (methyl-CpG binding protein 2)
- NIPBL (NIPBL cohesin loading factor)
- PIGA (phosphatidylinositol glycan anchor biosynthesis class A)
- PIGL (phosphatidylinositol glycan anchor biosynthesis class L)
- RPS6KA3 (ribosomal protein S6 kinase A3)
- SMARCA2 (SWI/SNF related BAF chromatin remodeling complex subunit ATPase 2)
- TCF4 (transcription factor 4)
- TP63 (tumor protein p63)
- UBE3A (ubiquitin protein ligase E3A)
- VSX1 (visual system homeobox 1)
- WDR35 (WD repeat domain 35)
- ZEB2 (zinc finger E-box binding homeobox 2)
